Disease: DK1-CDG
Species: Homo sapiens
Database: Orphanet rare diseases and associated genes
Description: DK1-CDG is characterised by muscular hypotonia and ichthyosis. It has been described in four children from two consanguineous families. All the affected children died during early infancy, two from dilated cardiomyopathy. The syndrome is caused by a deficiency in dolichol kinase 1 (DK1), an enzyme involved in the de novo biosynthesis of dolichol phosphate. The mutations identified in the DK1 gene led to a 96 to 98% reduction in DK activity.
Identifier: ORPHA:91131
Parent terms: is a Congenital disorder of glycosylation with dilated cardiomyopathy; is a Disorder of multiple glycosylation; is a Congenital disorder of glycosylation with skin involvement; is a Autosomal ichthyosis syndrome with other associated signs

Associated genes (1):
- DOLK (dolichol kinase): disease-causing germline mutation(s), PMID:20301507
